Gene list: Bilateral microtia-deafness-cleft palate syndrome ORPHA:140963
Species: Homo sapiens
Database: Enrichr library Orphanet Augmented 2021
Set type: genes associated with a disease
Resource: http://www.orphadata.org/

Genes (101):
- AC009336
- ANXA2 (annexin A2)
- BMP1 (bone morphogenetic protein 1)
- BTN2A3P (butyrophilin subfamily 2 member A3, pseudogene)
- CARD10 (caspase recruitment domain family member 10)
- CAV1 (caveolin 1)
- CDX2 (caudal type homeobox 2)
- CKAP4 (cytoskeleton associated protein 4)
- CNTNAP3P2 (CNTNAP3 pseudogene 2)
- COL4A1 (collagen type IV alpha 1 chain)
- CTBP2 (C-terminal binding protein 2)
- EPHB4 (EPH receptor B4)
- EXT1 (exostosin glycosyltransferase 1)
- FBN2 (fibrillin 2)
- FKBP9 (FKBP prolyl isomerase 9)
- FNDC3B (fibronectin type III domain containing 3B)
- FOXC1 (forkhead box C1)
- FOXC2 (forkhead box C2)
- FOXD1 (forkhead box D1)
- FOXF1 (forkhead box F1)
- FOXF2 (forkhead box F2)
- FOXL1 (forkhead box L1)
- GAS2L3 (growth arrest specific 2 like 3)
- GATA6 (GATA binding protein 6)
- GPX8 (glutathione peroxidase 8 (putative))
- HMGA2 (high mobility group AT-hook 2)
- HOXA1 (homeobox A1)
- HOXA10 (homeobox A10)
- HOXA11 (homeobox A11)
- HOXA13 (homeobox A13)
- HOXA2 (homeobox A2)
- HOXA3 (homeobox A3)
- HOXA4 (homeobox A4)
- HOXA5 (homeobox A5)
- HOXA6 (homeobox A6)
- HOXA7 (homeobox A7)
- HOXA9 (homeobox A9)
- HOXB2 (homeobox B2)
- HOXB3 (homeobox B3)
- HOXB4 (homeobox B4)
- HOXB5 (homeobox B5)
- HOXB6 (homeobox B6)
- HOXB7 (homeobox B7)
- HOXB8 (homeobox B8)
- HOXB9 (homeobox B9)
- HOXC10 (homeobox C10)
- HOXC11 (homeobox C11)
- HOXC4 (homeobox C4)
- HOXC5 (homeobox C5)
- HOXC6 (homeobox C6)
- HOXC8 (homeobox C8)
- HOXC9 (homeobox C9)
- HOXD1 (homeobox D1)
- HOXD10 (homeobox D10)
- HOXD11 (homeobox D11)
- HOXD13 (homeobox D13)
- HOXD3 (homeobox D3)
- HOXD4 (homeobox D4)
- HOXD8 (homeobox D8)
- HOXD9 (homeobox D9)
- IGF2BP2 (insulin like growth factor 2 mRNA binding protein 2)
- IL13RA1 (interleukin 13 receptor subunit alpha 1)
- JAG1 (jagged canonical Notch ligand 1)
- KDELR3 (KDEL endoplasmic reticulum protein retention receptor 3)
- KIRREL1 (kirre like nephrin family adhesion molecule 1)
- LAMB1 (laminin subunit beta 1)
- LAMC1 (laminin subunit gamma 1)
- LATS2 (large tumor suppressor kinase 2)
- LOXL2 (lysyl oxidase like 2)
- LPCAT2 (lysophosphatidylcholine acyltransferase 2)
- LTBP2 (latent transforming growth factor beta binding protein 2)
- MECOM (MDS1 and EVI1 complex locus)
- MET (MET proto-oncogene, receptor tyrosine kinase)
- MSRB3 (methionine sulfoxide reductase B3)
- MYOF (myoferlin)
- NR2F1 (nuclear receptor subfamily 2 group F member 1)
- NR2F2 (nuclear receptor subfamily 2 group F member 2)
- PDGFC (platelet derived growth factor C)
- PITX2 (paired like homeodomain 2)
- PROCR (protein C receptor)
- PYGL (glycogen phosphorylase L)
- RBMS2 (RNA binding motif single stranded interacting protein 2)
- RPSAP52 (ribosomal protein SA pseudogene 52)
- SGMS2 (sphingomyelin synthase 2)
- SKAP2 (src kinase associated phosphoprotein 2)
- SNAI2 (snail family transcriptional repressor 2)
- SRPX2 (sushi repeat containing protein X-linked 2)
- SVIL (supervillin)
- TBX3 (T-box transcription factor 3)
- TCF7L2 (transcription factor 7 like 2)
- TGFB1I1 (transforming growth factor beta 1 induced transcript 1)
- THSD1 (thrombospondin type 1 domain containing 1)
- TNFRSF10B (TNF receptor superfamily member 10b)
- TRIOBP (TRIO and F-actin binding protein)
- TWIST2 (twist family bHLH transcription factor 2)
- UACA (uveal autoantigen with coiled-coil domains and ankyrin repeats)
- ULBP3 (UL16 binding protein 3)
- WLS (Wnt ligand secretion mediator)
- WNK4 (WNK lysine deficient protein kinase 4)
- ZNF503 (zinc finger protein 503)
- ZNF703 (zinc finger protein 703)
